# positive regulation of extrinsic apoptotic signaling pathway in absence of ligand

Organism: Gallus gallus
Source: Gene Ontology annotations
Aspect: biological process
Evidence codes: IEA electronic annotation; ISS sequence or structural similarity

Any process that activates or increases the frequency, rate or extent of extrinsic apoptotic signaling pathway in absence of ligand.

Genes annotated directly (2):
- HTRA2 (HtrA serine peptidase 2): involved in, IEA
- INHBA (inhibin beta A subunit): involved in, IEA; ISS

Identifier: GO:2001241
Synonyms: positive regulation of extrinsic apoptotic signalling pathway in absence of ligand
Parent terms: is a positive regulation of extrinsic apoptotic signaling pathway; is a regulation of extrinsic apoptotic signaling pathway in absence of ligand
Regulates: positively regulates extrinsic apoptotic signaling pathway in absence of ligand
